microRNA set: Nupl2
Species: Mus musculus
Database: miEAA, miRTarBase mature

microRNAs (3):
mmu-miR-344d-3p mmu-miR-344e-3p mmu-miR-410-3p
